Organism: Homo sapiens
Source: miEAA, NPInter precursor

microRNAs (1):
- hsa-mir-6838

microRNA set: MOSPD3
